Set: NONSYNDROMIC HEARING LOSS
Species: Homo sapiens
Database: Enrichr library ClinVar 2025
Set type: genes associated with a disease
Resource: https://www.ncbi.nlm.nih.gov/clinvar/

Genes (17):
- COL11A2 (collagen type XI alpha 2 chain)
- DIAPH1 (diaphanous related formin 1)
- EYA4 (EYA transcriptional coactivator and phosphatase 4)
- GJB2 (gap junction protein beta 2)
- GSDME (gasdermin E)
- KCNJ10 (potassium inwardly rectifying channel subfamily J member 10)
- MYH14 (myosin heavy chain 14)
- MYH9 (myosin heavy chain 9)
- MYO6 (myosin VI)
- MYO7A (myosin VIIA)
- SIX1 (SIX homeobox 1)
- SLC17A8 (solute carrier family 17 member 8)
- SOS1 (SOS Ras/Rac guanine nucleotide exchange factor 1)
- TECTA (tectorin alpha)
- TJP2 (tight junction protein 2)
- TMC1 (transmembrane channel like 1)
- WFS1 (wolframin ER transmembrane glycoprotein)
